# regulation of T cell mediated immunity

Organism: Macaca mulatta
Source: Gene Ontology annotations
Aspect: biological process
Evidence codes: IEA electronic annotation

Any process that modulates the frequency, rate, or extent of T cell mediated immunity.

Genes annotated directly (2):
- HFE (homeostatic iron regulator): involved in, IEA
- MR1 (major histocompatibility complex, class I-related): involved in, IEA

Further genes annotated to more specific terms (85):
IL12B, MAMU-DRA, FZD5, PRKCZ, PVR, CD1D, LOC694466, AHR, CD7, SMAD7, MALT1, MAP3K7, MAMU-A3, LAG3, FADD, MAMU-E, IL1R1, B2M, AGER, LOC100426197, H9H2Y6, IL18R1, ZBTB1, IFNB1, TRAF6,
CD274, LOC694076, MAMU-F, LOC694341, ZP3, CCR2, NECTIN2, TNFRSF14, LOC719702, ARG1, A0A5F8A6E2, IL4I1, RIPK3, IL4, AZGP1, LOC720132, KLRD1, CD1C, CD1E, FBXO38, CD81, NCKAP1L, CD1B, A0A5F8AGU7, LOC106995452,
IL18, CYRIB, IL23A, IL1B, CD80, LOC694600, TRPM4, USP5, NLRP3, UFL1, SLC22A13, LILRB1, LOC694372, CD1A, A0A5F7Z919, KLRC1, IL12A, DENND1B, TBX21, TNFRSF1B, LOC694135, PRKAA1, H9H333, PTPRC, WAS,
STX7, LOC106998081, LOC714190, RSAD2, PDCD1, MAPK3, BTLA, FOXP3, TRAF2, YWHAG

Identifier: GO:0002709
Synonyms: regulation of T lymphocyte mediated immunity; regulation of T-cell mediated immunity; regulation of T-lymphocyte mediated immunity
Parent terms: is a regulation of lymphocyte mediated immunity; is a regulation of adaptive immune response based on somatic recombination of immune receptors built from immunoglobulin superfamily domains
Regulates: regulates T cell mediated immunity
Child terms with annotated genes: regulation of type IV hypersensitivity (1); regulation of T cell mediated cytotoxicity (44); regulation of T cell antigen processing and presentation (1); negative regulation of T cell mediated immunity (21); positive regulation of T cell mediated immunity (60); regulation of T cell cytokine production (27); regulation of T cell mediated immune response to tumor cell (15); regulation of peripheral T cell tolerance induction (2)
